# PMC2263127-pone.0001816.s002.xls-Terms With Genes Androgen Up Ch-Title

Organism: Homo sapiens
Source: Enrichr library Rummagene signatures
Set type: gene sets mined from supplementary tables of open-access papers
Resource: https://rummagene.com/

Labelled up (558):
SLC25A13, SC5D, CLDN3, RANBP2, NBL1, SERPINB13, MPC2, TMPRSS2, CYB5A, UBE2G1, IL1R1, TNFRSF10A, IVD, NTAQ1, PSME3, MLPH, EDC3, KIR2DL1, KDELR2, TSC2, MRPL39, PHF8, ARHGAP1, YIPF2, ECI2,
FEN1, PANK3, MYBL1, EAF2, XRCC5, YIPF1, LARP4B, CKS1B, KIR2DS4, BRCA2, TP53I11, ZBTB24, NDRG1, IQCB1, SNRNP70, EMP2, GGTLC2, KIR3DP1, LAMC1, RRP8, NFIB, RAB4A, TRIM36, CANT1, FZD5,
DHCR7, ENTREP1, POLR3E, ACOX3, ALG8, EOLA1, WDR83OS, CDS2, TUBG1, VPS33B, MRPL42, LZTFL1, TUT7, KIR2DL3, UBE2N, MALT1, FZD1, GCFC2, SLC25A20, PGC, RRBP1, ODC1, PIMREG, AHNAK, NNMT,
MIPEP, YIPF6, KIR3DL2, CAMKK2, THRB, POLA2, RNF41, KIR2DS3, CDC7, SNAI2, PDIA6, CALU, DEPDC1, MRPL33, TNFRSF10C, TACC2, LIG3, MNMIP1, GSTT2, MVK, CLDN8, GTPBP4, TULP2, SLC25A4, KIR2DL5A,
PLCXD1, IRS2, NR2F6, ITGAV, STK39, PDSS1, ANXA2P2, GGTLC1, GOLT1B, HPGD, PEX10, TBPL1, PPP1CB, UBE2NL, GPC4, NANS, PTPRM, FECH, PYCR3, HMGCR, RAB20, SHLD2, TARS1, CENPN, PREB,
ACAT2, PLPP1, MICAL2, ZNF706, APIP, JPT2, ALDH4A1, CYB561, SPAG5, BET1, MFN1, TOR1A, KCNMA1, FASN, POPDC2, HOMER2, NUP58, ALG3, LTBR, GBF1, MERTK, PGM3, KIR2DL4, EBP, GOLM1,
CMC2, NAT2, NDC1, SYNCRIP, MTMR2, SCAP, ELL2, IGF2R, GLUD2, EIF2S1, SLC43A1, PDE9A, PSMC3IP, PAQR6, PDZRN3, TBC1D8, DNASE2B, RAD51, WWTR1, ELOVL5, SQLE, EIF4G1, PDLIM5, CDC14B, ETV1,
CORO1B, FHIT, ELK4, ANKRD27, NOMO3, RAB29, RAB27A, KPNA1, MAP2K1, PCIF1, ORM2, FDFT1, BICD2, VPS37B, NAT1, PTPN18, KDM4B, ANXA2, CBLL1, COMT, ABCC4, FBXO42, PRKAR2A, GLIPR1, DBI,
CSNK1A1, HMG20B, DCXR, SLC2A3, GCNT1, SNRPB, CCND3, PEA15, SNX15, WIPF1, NADK, TBC1D4, CHKA, CNOT8, OSBPL2, YWHAQ, DNM1L, VMP1, GYS1, MORC4, DNAJC9, MBOAT2, OCRL, TEX264, PDS5B,
ZBTB44, NPDC1, CRLF3, SELENOP, ACY1, EZR, SREBF1, NUP98, ACSL3, ANKHD1-EIF4EBP3, ARHGEF26, SMPDL3A, ZBTB16, CTNNA2, CPNE1, FXYD3, SLC15A2, ZNF692, EWSR1, RLN2, SSR1, GJC1, DCN, MPHOSPH9, UBE2C,
DNAJB9, GGT3P, CLIP1, GAS7, AMACR, TRIM13, GSPT1, ARPP19, KHNYN, CHRNA1, FADS1, MAPK7, UCHL5, FOXA1, LIFR, KIR2DS5, HPRT1, CROT, CCNB1, DCAF8, KCTD9, CSGALNACT2, TNFAIP8, IGF1, ZBTB10,
GCAT, PCTP, CDK3, TSKU, LRCH4, CKB, KRT18, LAT2, INSL6, HACD2, DHCR24, LPAR3, SLC33A1, TMEM33, ARFIP2, EML1, SLC16A6, PER1, PPP2CB, CASP8AP2, DCK, APPBP2, GINS2, EPN2, SLC39A7,
AP2S1, AZGP1, RABEP2, DAPK1, GSE1, SLC52A2, MRPL17, ADAM29, UBAP2L, ADPRM, NOTCH2, GRPEL1, MFN2, RNF14, SLC2A14, FBXL8, TMEM268, SEC24C, ABHD2, PANK2, GLRX2, GSTT2B, TTC13, PLEKHO2, MPZL1,
KCTD3, NCAPD3, IGHMBP2, PCNA, GREB1, BAIAP2, WNT7B, SLC52A1, PSMA2, PRPS1, GRK2, NSMAF, PRKCH, CLTA, GGT2P, MT2A, DLX2, UBR7, MRPS12, KLK15, BBS4, DDI2, SDF2L1, TEX2, INSIG1,
H1-10, NUCKS1, BMPR1A, PFKFB2, SASH1, TNFRSF10B, UBE2J1, H2AZ1, SOCS2, GOT1, USP33, MLEC, ACSM3, PNMA1, PAK1IP1, MAP7D1, UCK2, LRRFIP2, PTRH2, ADPGK, VDAC1, SRSF2, KIR3DS1, CDC14C, PICALM,
S100A11, COMMD8, CORO2A, GPN3, PEX16, THUMPD1, AKAP1, TBC1D1, KIR2DS2, MYBPC1, FKBP5, MAZ, ORC5, SCLY, EHF, NOMO2, RAD54B, PASK, PALMD, GLUD1, MRPL9, PEX1, EXOSC5, TNFRSF10D, CREB3L2,
CD9, ZMYND8, HIRIP3, RCBTB1, SACS, SF3B5, ABCC1, ACACA, DESI2, ACAD8, KLHL7, MLX, CRKL, CAPZB, AFF4, SEMA4A, UAP1, SLC26A2, GTF2H4, GRHL2, EOLA2, CCDC6, KCNN2, HERC3, TNK2,
PTGER4, PSMD8, RBM14-RBM4, LDLR, TRA2B, ELOVL1, KIR2DL2, TESK1, TPD52, PLA2G5, MICOS10-NBL1, BCL7B, ISCA1, DHTKD1, KIR3DL1, GGTLC3, MICB, CDK5RAP3, DHODH, RPS6KA3, SLC25A16, CFLAR, INTS11, KIF2C, GGT1,
KIR2DL5B, TRAM1, MTMR9, ORM1, ATAD2, PLXNB3, ANKHD1, MPHOSPH10, RLN1, AMD1, CDK2, SMS, NEDD4L, ZBTB1, ILK, PDIA5, AK2, MCOLN1, GSR, NT5DC3, UBE2S, SLC35F2, FAAH, DNAJC10, MT1X,
RBM14, AKAP13, YWHAZ, EXTL2, CDKN3, CDC25A, GOLGA4, MANF, PWP1, PACS1, NKX3-1, TAF1A, SLC29A2, CARMIL1, RALBP1, CLN8, NAGA, ZNF880, MICAL1, COG5, TXNDC5, TTF1, SPG21, GLYR1, PPIB,
COA4, RUFY2, RAB3B, EDEM3, TRPM4, NUMB, KIR3DL3, G3BP2, RASSF7, HGD, PRC1, PMEPA1, RACGAP1, CDK2AP2, ANXA4, EIF3I, WRAP53, VEGFA, SREBF2, PRDX4, GNMT, MEN1, NOMO1, CDC42EP3, WDR37,
PTP4A1, VDR, CBLL2, SPDEF, HK2, MEGF9, HMGCS1, NAAA, KIR2DS1, KLK1, MICA, HMOX2, THYN1, EML3, CXCR4, SMC4, HMGB2, SORD, DCAF6, KIR2DP1, PAGR1, APLP2, IZUMO4, ARF1, MME,
LSS, PVR, TASP1, SYNJ1, IGF1R, UBIAD1, CHPT1, HUS1

Study: PMC2263127
